Relations of Homo sapiens CPT1B in curated interaction databases, through Pathway Commons

CPT1B interacts with GOLT1A (IntAct/BioGRID) [PMID 32296183]; HNF4A (BIND) [PMID 14988562]; MAPT (IntAct) [PMID 35063084]; RNF123 (BioGRID) [PMID 29676528]; TEX44 (IntAct/BioGRID) [PMID 25416956, 32296183]; TP53 (IntAct) [PMID 20227041]; UCHL1 (BioGRID) [PMID 32606430].